decreased circulating triglyceride level
Rattus norvegicus, Rat Genome Database, Mammalian Phenotype annotations

reduced concentration of naturally occurring esters of three fatty acids and glycerol in the blood; triglycerides are widespread in adipose tissue, commonly circulate in the blood in the form of lipoproteins, and are involved in the process of bidirectional transference of adipose fat and blood glucose with the liver

Identifier: MP:0002644
Synonyms: reduced circulating triglyceride level
Parent terms: is a decreased triglyceride level; is a abnormal circulating triglyceride level
Child terms with annotated genes: decreased circulating VLDL triglyceride level (1)

Genes whose perturbation gives this phenotype (5):
- Lrrk2 (leucine-rich repeat kinase 2): PMID:23799078
- Angptl8 (angiopoietin-like 8): PMID:30042156
- Dpp4 (dipeptidylpeptidase 4): PMID:19327106
- Htr7 (5-hydroxytryptamine receptor 7): PMID:31125290
- Zbtb16 (zinc finger and BTB domain containing 16): PMID:28396530
